GO term: cis-Golgi network membrane
Species: Rattus norvegicus
Database: Gene Ontology annotations
Description: The lipid bilayer surrounding any of the compartments that make up the cis-Golgi network.
Identifier: GO:0033106
Synonyms: cis Golgi network membrane
Parent terms: is a bounding membrane of organelle; part of cis-Golgi network
Aspect: cellular component
Evidence codes: IBA biological aspect of ancestor; IDA direct assay; IEA electronic annotation; ISO sequence orthology; ISS sequence or structural similarity

Genes annotated directly (7):
- Bok (BCL2 family apoptosis regulator BOK): located in, ISS; IEA; ISO
- Phtf1 (putative homeodomain transcription factor 1): located in, IDA PMID:12604659
- Plekha8 (pleckstrin homology domain containing A8): is active in, IEA; ISO
- Pmel (premelanosome protein): located in, IEA; ISO
- Tmem165 (transmembrane protein 165): located in, ISS; IEA; ISO
- Trappc3 (trafficking protein particle complex subunit 3): is active in, IBA
- Trappc3l (trafficking protein particle complex subunit 3L): is active in, IBA

Genes annotated directly: located in, ISS; ISO (4):
Rab43 Atp2c1 Gpr108 Rab18

Genes annotated directly: located in, ISO (4):
Rab30, Rnf183, RT1-M3-1, Vps13b
